Signature: Breast_Vegran09_28genes_Details
Species: Homo sapiens
Database: GeneSigDB
Description: Table 4. Details of the 28 genes contained in discriminating profile
Tissue: Breast
Study organism: Human
Platform: Affymetrix array (custom)
Source paper: PMID 19755993, Table41

Genes (25):
CDC14A CEP89 CTNS DERL1 FAM114A2 GPR22 GRHL2 KIAA1549 LAMA3 MFSD6 NFE2L1 P2RX1 PEX19 PITPNA PPP2CA PRKACA PSMD11 SENP7 SENP8 SLC30A6 SLC35A4 STX1A SYNCRIP WEE1 ZNF146
